Disease: Reflex, Abnormal
Species: Homo sapiens
Database: DisGeNET, curated associations
UMLS: C0034933
Class: Finding

Associated genes (5):
- ABAT (4-aminobutyrate aminotransferase): score 0.30; CTD; 1 papers
- CHRNB2 (cholinergic receptor nicotinic beta 2 subunit): score 0.30; CTD; 1 papers
- PMP22 (peripheral myelin protein 22): score 0.30; CTD; 1 papers
- ATXN7 (ataxin 7): score 0.30; CTD; 1 papers
- TTPA (alpha tocopherol transfer protein): score 0.30; CTD; 1 papers
